# receptor metabolic process

Organism: Homo sapiens
Source: Harmonizome dataset GO Biological Process Annotations 2015
Set type: biological process

The chemical reactions and pathways involving a receptor molecule, a macromolecule that undergoes combination with a hormone, neurotransmitter, drug or intracellular messenger to initiate a change in cell function. (Gene Ontology, GO_0043112)

Genes (69):
- ACE2 (angiotensin converting enzyme 2)
- ACHE (acetylcholinesterase (Yt blood group))
- ACKR3 (atypical chemokine receptor 3)
- ADM (adrenomedullin)
- AGRN (agrin)
- ALS2 (alsin Rho guanine nucleotide exchange factor ALS2)
- ARFGEF2 (ARF guanine nucleotide exchange factor 2)
- ARRB1 (arrestin beta 1)
- ARRB2 (arrestin beta 2)
- BECN2 (beclin 2)
- CALCR (calcitonin receptor)
- CALCRL (calcitonin receptor like receptor)
- CAMLG (calcium modulating ligand)
- CAPN1 (calpain 1)
- CAV1 (caveolin 1)
- CAV3 (caveolin 3)
- CDK5 (cyclin dependent kinase 5)
- CLTC (clathrin heavy chain)
- CNTN2 (contactin 2)
- CXCL8 (C-X-C motif chemokine ligand 8)
- CXCR1 (C-X-C motif chemokine receptor 1)
- CXCR2 (C-X-C motif chemokine receptor 2)
- DNM1 (dynamin 1)
- DNM2 (dynamin 2)
- DRD2 (dopamine receptor D2)
- DRD3 (dopamine receptor D3)
- EZR (ezrin)
- FNTA (farnesyltransferase, CAAX box, subunit alpha)
- FUT8 (fucosyltransferase 8)
- GPRASP1 (G protein-coupled receptor associated sorting protein 1)
- GRB2 (growth factor receptor bound protein 2)
- GRIA1 (glutamate ionotropic receptor AMPA type subunit 1)
- GRK2 (G protein-coupled receptor kinase 2)
- GRK3 (G protein-coupled receptor kinase 3)
- GRK4 (G protein-coupled receptor kinase 4)
- HTR1B (5-hydroxytryptamine receptor 1B)
- HTR2B (5-hydroxytryptamine receptor 2B)
- IL10 (interleukin 10)
- KIF16B (kinesin family member 16B)
- LDLRAP1 (low density lipoprotein receptor adaptor protein 1)
- LGMN (legumain)
- LILRB1 (leukocyte immunoglobulin like receptor B1)
- LMBRD1 (LMBR1 domain containing 1)
- LMTK2 (lemur tail kinase 2)
- NEDD4 (NEDD4 E3 ubiquitin protein ligase)
- NRG1 (neuregulin 1)
- PCSK9 (proprotein convertase subtilisin/kexin type 9)
- PHETA1 (PH domain containing endocytic trafficking adaptor 1)
- PHETA2 (PH domain containing endocytic trafficking adaptor 2)
- PICALM (phosphatidylinositol binding clathrin assembly protein)
- PLD2 (phospholipase D2)
- PPARG (peroxisome proliferator activated receptor gamma)
- RAB11B (RAB11B, member RAS oncogene family)
- RAB31 (RAB31, member RAS oncogene family)
- RAB5A (RAB5A, member RAS oncogene family)
- RAMP1 (receptor activity modifying protein 1)
- RAMP2 (receptor activity modifying protein 2)
- RAMP3 (receptor activity modifying protein 3)
- REP15 (RAB15 effector protein)
- RNF43 (ring finger protein 43)
- SCYL2 (SCY1 like pseudokinase 2)
- SMURF1 (SMAD specific E3 ubiquitin protein ligase 1)
- SNCA (synuclein alpha)
- SNX1 (sorting nexin 1)
- SNX25 (sorting nexin 25)
- TGFB1 (transforming growth factor beta 1)
- TNF (tumor necrosis factor)
- ULK1 (unc-51 like autophagy activating kinase 1)
- ZNRF3 (zinc and ring finger 3)

Link: http://amigo.geneontology.org/amigo/term/GO:0043112
